Gene set: Celiac Disease
Species: Homo sapiens
Database: Enrichr library PhenGenI Association 2021
Set type: genes mapped to variants associated with a trait
Resource: https://www.ncbi.nlm.nih.gov/gap/phegeni

Genes (154):
ACACA, ADCY7, ADGRL2, ADRA1B, AIMP1P2, ALDH7A1P4, ANKFN1, ANKRD55, ARHGAP31, ATG16L1, ATP8A2P1, ATXN2, ATXN2L, BACH2, BLTP1, BNIP3P2, BTF3L4P3, C17orf78, CARD9, CARINH, CCR1, CCR3, CCR4, CD247, CRB1,
CYTL1, DAG1, DCTD, DLEU1, DOK5, DUSP22, EGLN3, ELMO1, EMX2, ERAP2, ERRFI1, ETS1, FASLG, FLT1P1, FNBP1, FNDC1, FRMD4B, FUT2, GLB1, GMEB2, GPR35, GSDMB, HLA-DQA1, HNRNPA1P41, HYDIN,
ICOS, ICOSLG, IGF2, IGF2-AS, IL10, IL12A-AS1, IL18R1, IL2, IL21, IL21-AS1, IL23R, IL2RA, INAVA, INS-IGF2, IRF4, JAK2, KEAP1, KLK2, LDHAP1, LINC00460, LINC00603, LINC00824, LINC00892, LINC00993, LINC01250,
LOC101927156, LOC101927840, LOC399716, LOC401478, LPP, LRRK2, LURAP1L, LURAP1L-AS1, MAGOH3P, MAPRE1P1, MIR1208, MIR1305, MIR4425, MIR4772, MIR548H2, MIR6731, MIR675, MIR934, MMEL1, MROH3P, MRPS17P5, MTTP, MYNN, NAV1, NFIA,
NKAIN2, NKD1, NKX2-3, NOTCH4, NPIPB6, PARK7, PDE4A, PHTF1, PLEK, PPP1R12B, PRKCQ, PTGER4, PTPN2, PTPRK, PUS10, RAB11FIP2, RFC3P1, RGS1, RGS21, RMI2, RNU4ATAC2P, RPL12P4, RPL23AP12, RPL35P9, RPL39P33,
RPS14P1, RPSAP64, SBK1, SLC25A28, SLC25A38P1, SLC9A4, SMAD3, SNORD61, SPTSSA, SRRM1P3, STAC, STK32B, STMN3, SUOX, TAGAP, TLR8, TMSB4X, TNFAIP3, TNFSF15, TNFSF18, TPTE, TSBP1, WNT3, YDJC, YME1L1P1,
ZFP36L1, ZMIZ1, ZNF365, ZPBP2
